Gene set: TG(20:0/18:3(9Z,12Z,15Z)/22:6(4Z,7Z,10Z,13Z,16Z,19Z))
Species: Homo sapiens
Database: Harmonizome dataset HMDB Metabolites of Enzymes
Link: http://www.hmdb.ca/metabolites/HMDB46099
Set type: metabolite
Association: protein-metabolite associations by manual literature curation
Measurement: association by literature curation

Genes (34):
- APOA1 (apolipoprotein A1)
- APOA4 (apolipoprotein A4)
- APOA5 (apolipoprotein A5)
- APOB (apolipoprotein B)
- APOC3 (apolipoprotein C3)
- APOE (apolipoprotein E)
- CD36 (CD36 molecule (CD36 blood group))
- CEL (carboxyl ester lipase)
- CES1 (carboxylesterase 1)
- CETP (cholesteryl ester transfer protein)
- CPT1A (carnitine palmitoyltransferase 1A)
- CPT1B (carnitine palmitoyltransferase 1B)
- CPT2 (carnitine palmitoyltransferase 2)
- DGAT1 (diacylglycerol O-acyltransferase 1)
- DGAT2 (diacylglycerol O-acyltransferase 2)
- LIPA (lipase A, lysosomal acid type)
- LIPC (lipase C, hepatic type)
- LIPE (lipase E, hormone sensitive type)
- LIPF (lipase F, gastric type)
- LIPG (lipase G, endothelial type)
- LPL (lipoprotein lipase)
- MGLL (monoglyceride lipase)
- MOGAT1 (monoacylglycerol O-acyltransferase 1)
- MOGAT2 (monoacylglycerol O-acyltransferase 2)
- MOGAT3 (monoacylglycerol O-acyltransferase 3)
- MTTP (microsomal triglyceride transfer protein)
- P4HB (prolyl 4-hydroxylase subunit beta)
- PLB1 (phospholipase B1)
- PNLIP (pancreatic lipase)
- PNLIPRP1 (pancreatic lipase related protein 1)
- PNLIPRP2 (pancreatic lipase related protein 2 (gene/pseudogene))
- PNPLA3 (patatin like domain 3, 1-acylglycerol-3-phosphate O-acyltransferase)
- PNPLA4 (patatin like domain 4, phospholipase and triacylglycerol lipase)
- SLC27A1 (solute carrier family 27 member 1)
